Organism: Homo sapiens
Source: Enrichr library Jensen COMPARTMENTS
Set type: proteins located in a subcellular compartment
Resource: http://compartments.jensenlab.org/

Genes (9):
- ASB4 (ankyrin repeat and SOCS box containing 4)
- COMMD1 (copper metabolism domain containing 1)
- CUL2 (cullin 2)
- ELOB (elongin B)
- GLMN (glomulin)
- RBX1 (ring-box 1)
- ZER1 (zyg-11 related cell cycle regulator)
- ZYG11A (zyg-11 family member A, cell cycle regulator)
- ZYG11B (zyg-11 family member B, cell cycle regulator)

Set: Cul2-RING ubiquitin ligase complex
